Relations of Homo sapiens TBC1D20 in MSigDB transcription factor motif sets, through Pathway Commons

TBC1D20 has its expression controlled by HIF1A; LHX3; VSX1; ZBTB14.